Compounds and their targets, DGIdb
Organism: Homo sapiens
Each line gives the genes, then the name.

VDR (agonist; GuideToPharmacology) -> TACALCITOL
VDR (agonist; GuideToPharmacology) -> LEXACALCITOL
VDR (agonist; GuideToPharmacology) -> CALCITRIOL-26,23-LACTONE
VDR (agonist; GuideToPharmacology); NR1I2 (agonist; GuideToPharmacology) -> 3-KETO-LITHOCHOLIC ACID
VDR (inhibitor; DTC, GuideToPharmacology) -> ZK159222
VEGFA (TTD) -> 1,6-naphyridine-4-ketone fused heterocyclic derivative 1
VEGFA (TTD) -> Antibodie derivative 1
VEGFA (TTD) -> Antibodie derivative 4
VEGFA (TTD) -> Carbamide derivative 21
VEGFA (TTD) -> Indoline derivative 15
VEGFA (TTD) -> Indoline derivative 17
VEGFA (TTD) -> Indoline derivative 18
VEGFA (TTD) -> Indoline derivative 20
VEGFA (TTD) -> PMID28621580-Compound-WO2013036866C66
VEGFA (TTD) -> PMID28621580-Compound-WO2013112959C68
VEGFA (TTD) -> PMID28621580-Compound-WO2015089220C70
VEGFA (TTD) -> Pyridine derivative 10
VEGFA (TTD) -> Pyrimidine derivative 11
VEGFA (TTD) -> Pyrimidine derivative 5
VEGFA (TTD) -> Pyrimidine derivative 8
VEGFA (TTD) -> Pyrimidine derivative 9
VEGFA (TTD) -> Quinoline and quinazoline derivative 5
VEGFA (TTD) -> Quinoline and quinazoline derivative 6
VEGFA (TTD) -> RISUTEGANIB
VEGFA (TTD) -> BI-836880
VEGFA (TTD) -> TG100801
VEGFA (TTD) -> Carbamide derivative 14
VEGFA (TTD) -> Carbamide derivative 22
VEGFA (TTD) -> Carbamide derivative 23
VEGFA (TTD) -> Indoline derivative 13
VEGFA (TTD) -> Indoline derivative 16
VEGFA (TTD) -> Pyridine derivative 11
VEGFA (TTD) -> Pyridine derivative 5
VEGFA (TTD) -> Pyridine derivative 7
VEGFA (TTD) -> Pyridine derivative 8
VEGFA (TTD) -> Pyrimidine derivative 6
VEGFA (TTD) -> Pyrimidine derivative 7
VEGFA (TTD) -> Quinoline and quinazoline derivative 2
VEGFA (TTD) -> Quinoline and quinazoline derivative 4
VEGFA (TTD) -> AT001/r84
